Gene group: Mitochondrial ribosomal proteins (MRP)
Species: Homo sapiens
Database: HGNC gene groups
Description: References: PMID:24842111.
Identifier: HGNC group 646
Parent terms: subgroup of Ribosomal proteins
Child terms with annotated genes: Large subunit mitochondrial ribosomal proteins (MRPL) (51); Small subunit mitochondrial ribosomal proteins (MRPS) (25)

Members (82):
- MRPS7 (mitochondrial ribosomal protein S7)
- DAP3 (death associated protein 3)
- MRPS21 (mitochondrial ribosomal protein S21)
- MRPS34 (mitochondrial ribosomal protein S34)
- MRPS18B (mitochondrial ribosomal protein S18B)
- PTCD3 (pentatricopeptide repeat domain 3)
- MRPL49 (mitochondrial ribosomal protein L49)
- MRPS23 (mitochondrial ribosomal protein S23)
- CHCHD1 (coiled-coil-helix-coiled-coil-helix domain containing 1)
- MRPL24 (mitochondrial ribosomal protein L24)
- MRPL51 (mitochondrial ribosomal protein L51)
- MRPS24 (mitochondrial ribosomal protein S24)
- MRPS16 (mitochondrial ribosomal protein S16)
- MRPL43 (mitochondrial ribosomal protein L43)
- MRPL10 (mitochondrial ribosomal protein L10)
- AURKAIP1 (aurora kinase A interacting protein 1)
- MRPL30 (mitochondrial ribosomal protein L30)
- MRPS11 (mitochondrial ribosomal protein S11)
- MRPL14 (mitochondrial ribosomal protein L14)
- MRPL9 (mitochondrial ribosomal protein L9)
- MRPL20 (mitochondrial ribosomal protein L20)
- MRPL23 (mitochondrial ribosomal protein L23)
- MRPS10 (mitochondrial ribosomal protein S10)
- MRPS6 (mitochondrial ribosomal protein S6)
- MRPL36 (mitochondrial ribosomal protein L36)
- MRPS22 (mitochondrial ribosomal protein S22)
- GADD45GIP1 (GADD45G interacting protein 1)
- MRPS14 (mitochondrial ribosomal protein S14)
- MRPS18C (mitochondrial ribosomal protein S18C)
- MRPL42 (mitochondrial ribosomal protein L42)
- MRPL28 (mitochondrial ribosomal protein L28)
- MRPS15 (mitochondrial ribosomal protein S15)
- MRPL52 (mitochondrial ribosomal protein L52)
- MRPS2 (mitochondrial ribosomal protein S2)
- MRPL37 (mitochondrial ribosomal protein L37)
- MRPL44 (mitochondrial ribosomal protein L44)
- MRPL54 (mitochondrial ribosomal protein L54)
- MRPL33 (mitochondrial ribosomal protein L33)
- MRPL15 (mitochondrial ribosomal protein L15)
- MRPS31 (mitochondrial ribosomal protein S31)
- MRPS35 (mitochondrial ribosomal protein S35)
- MRPS17 (mitochondrial ribosomal protein S17)
- MRPS27 (mitochondrial ribosomal protein S27)
- MRPS5 (mitochondrial ribosomal protein S5)
- MRPL53 (mitochondrial ribosomal protein L53)
- MRPL35 (mitochondrial ribosomal protein L35)
- MRPL2 (mitochondrial ribosomal protein L2)
- MRPL32 (mitochondrial ribosomal protein L32)
- MRPL38 (mitochondrial ribosomal protein L38)
- MRPL19 (mitochondrial ribosomal protein L19)
- MRPL18 (mitochondrial ribosomal protein L18)
- MRPL17 (mitochondrial ribosomal protein L17)
- MRPL47 (mitochondrial ribosomal protein L47)
- MRPL40 (mitochondrial ribosomal protein L40)
- MRPL3 (mitochondrial ribosomal protein L3)
- MRPL11 (mitochondrial ribosomal protein L11)
- MRPL41 (mitochondrial ribosomal protein L41)
- MRPL50 (mitochondrial ribosomal protein L50)
- MRPS12 (mitochondrial ribosomal protein S12)
- MRPS26 (mitochondrial ribosomal protein S26)
- MRPL27 (mitochondrial ribosomal protein L27)
- MRPL34 (mitochondrial ribosomal protein L34)
- MRPL58 (mitochondrial ribosomal protein L58)
- MRPL45 (mitochondrial ribosomal protein L45)
- MRPL48 (mitochondrial ribosomal protein L48)
- MRPL1 (mitochondrial ribosomal protein L1)
- MRPL4 (mitochondrial ribosomal protein L4)
- MRPS18A (mitochondrial ribosomal protein S18A)
- MRPL12 (mitochondrial ribosomal protein L12)
- MRPL13 (mitochondrial ribosomal protein L13)
- MRPS9 (mitochondrial ribosomal protein S9)
- MRPL21 (mitochondrial ribosomal protein L21)
- MRPS30 (mitochondrial ribosomal protein S30)
- MRPL55 (mitochondrial ribosomal protein L55)
- MRPL39 (mitochondrial ribosomal protein L39)
- MRPS25 (mitochondrial ribosomal protein S25)
- MRPL57 (mitochondrial ribosomal protein L57)
- MRPS28 (mitochondrial ribosomal protein S28)
- MRPL16 (mitochondrial ribosomal protein L16)
- MRPL46 (mitochondrial ribosomal protein L46)
- MRPL22 (mitochondrial ribosomal protein L22)
- MRPS33 (mitochondrial ribosomal protein S33)
